endoderm formation
Homo sapiens, Harmonizome dataset GO Biological Process Annotations 2025

The formation of the endoderm during gastrulation. (Gene Ontology, GO_0001706)

Link: http://amigo.geneontology.org/amigo/term/GO:0001706
Set type: biological process
Association: gene-biological process associations from curated gene annotations
Measurement: association by literature curation

Genes (37):
- BRD3 (bromodomain containing 3)
- COL11A1 (collagen type XI alpha 1 chain)
- COL12A1 (collagen type XII alpha 1 chain)
- COL4A2 (collagen type IV alpha 2 chain)
- COL6A1 (collagen type VI alpha 1 chain)
- COL7A1 (collagen type VII alpha 1 chain)
- COL8A1 (collagen type VIII alpha 1 chain)
- DUSP12 (dual specificity phosphatase 12)
- DUSP2 (dual specificity phosphatase 2)
- DUSP4 (dual specificity phosphatase 4)
- DUSP5 (dual specificity phosphatase 5)
- EOMES (eomesodermin)
- FN1 (fibronectin 1)
- HMGA2 (high mobility group AT-hook 2)
- INHBA (inhibin subunit beta A)
- ITGA4 (integrin subunit alpha 4)
- ITGA5 (integrin subunit alpha 5)
- ITGA7 (integrin subunit alpha 7)
- ITGAV (integrin subunit alpha V)
- ITGB2 (integrin subunit beta 2)
- ITGB5 (integrin subunit beta 5)
- LAMA4 (laminin subunit alpha 4)
- LAMB1 (laminin subunit beta 1)
- LAMB3 (laminin subunit beta 3)
- LHX1 (LIM homeobox 1)
- MIXL1 (Mix paired-like homeobox)
- MMP14 (matrix metallopeptidase 14)
- MMP15 (matrix metallopeptidase 15)
- MMP2 (matrix metallopeptidase 2)
- MMP8 (matrix metallopeptidase 8)
- MMP9 (matrix metallopeptidase 9)
- NODAL (nodal growth differentiation factor)
- SETD2 (SET domain containing 2, histone lysine methyltransferase)
- SOX17 (SRY-box transcription factor 17)
- SOX7 (SRY-box transcription factor 7)
- TBX20 (T-box transcription factor 20)
- VTN (vitronectin)
